# CUCACAC

Organism: Rattus norvegicus
Source: miEAA, miRBase Seed family mature

microRNAs (1):
- rno-miR-342-3p
